GO term: replication fork
Species: Sus scrofa
Database: Gene Ontology annotations
Description: The Y-shaped region of a replicating DNA molecule, resulting from the separation of the DNA strands and in which the synthesis of new strands takes place. Also includes associated protein complexes.
Identifier: GO:0005657
Parent terms: is a cellular anatomical structure; part of chromosome
Child terms with annotated genes: DNA replication factor C complex (4); replisome (19); nuclear replication fork (37)
Aspect: cellular component
Evidence codes: IBA biological aspect of ancestor; IEA electronic annotation; ISS sequence or structural similarity

Genes annotated directly (3):
- HMCES (5-hydroxymethylcytosine binding, ES cell specific): is active in, IBA; IEA
- RTF2 (replication termination factor 2): located in, IEA; ISS
- POLH (DNA polymerase eta): is active in, IBA

Genes annotated directly: located in, IEA (9):
- CHEK1 (checkpoint kinase 1)
- DMAP1 (DNA methyltransferase 1 associated protein 1)
- DNMT1 (DNA methyltransferase 1)
- DONSON (DNA replication fork stabilization factor DONSON)
- H2AX (H2A.X variant histone)
- MRE11 (MRE11 homolog, double strand break repair nuclease)
- TEX264 (testis expressed 264, ER-phagy receptor)
- TP53BP1 (tumor protein p53 binding protein 1)
- UHRF1 (ubiquitin like with PHD and ring finger domains 1)

Genes annotated directly: is active in, IEA (4):
- RECQL5 (RecQ like helicase 5)
- BRIP1 (BRCA1 interacting helicase 1)
- TYMS (thymidylate synthetase)
- MUS81 (MUS81 structure-specific endonuclease subunit)

Genes annotated directly: is active in, IBA | located in, IEA (5):
RAD51C RADX RFFL XRCC2 XRCC3

Further genes annotated to more specific terms (38):
BAZ1B, PRIM1, RPA3, PRPF19, TONSL, XPA, REV1, TWNK, PRIM2, RPA2, HLTF, MCM10, POLD4, MMS22L, RPA1, POLD1, ETAA1, POLA1, HELB, POLD2, ZRANB3, RFC4, BCAS2, POLA2, RFC3,
TIPIN, TREX1, PARP1, SMARCAD1, EME2, SMARCAL1, TIMELESS, WDHD1, RFC1, SMARCA5, POLD3, RFC2, ZMIZ2
